Organism: Gallus gallus
Source: miEAA, miRBase Seed family mature

microRNAs (1):
gga-miR-375

microRNA set: UUGUUCG
